Organism: Homo sapiens
Source: Harmonizome dataset GO Molecular Function Annotations 2025
Set type: molecular function
Association: gene-molecular function associations from curated gene annotations
Measurement: association by literature curation

Genes (7):
HYAL3 HYAL2 OGA HYAL4 CEMIP2 SPAM1 CEMIP

Set: hyalurononglucosaminidase activity
Catalysis of the random hydrolysis of (1->4) linkages between N-acetyl-beta-D-glucosamine and D-glucuronate residues in hyaluronate. (Gene Ontology, GO_0004415)
Link: http://amigo.geneontology.org/amigo/term/GO:0004415
